Gene set: PMC11125669__F1
Species: Homo sapiens
Database: Harmonizome dataset PFOCR Pathway Figure Associations 2024
Description: Pattern recognition receptors (PRRs) involved in intracellular viral sensing and downstream signaling (Pathway Figure Optical Character Recognition, )
Study: PMC11125669
Link: https://pfocr.wikipathways.org/figures/PMC11125669__F1.html
Set type: pathway
Association: protein-pathway associations extracted from figures in published literature
Measurement: association by literature curation

Genes (12):
- IRF9 (interferon regulatory factor 9)
- STAT2 (signal transducer and activator of transcription 2)
- MAVS (mitochondrial antiviral signaling protein)
- IRF5 (interferon regulatory factor 5)
- TLR7 (toll like receptor 7)
- TBK1 (TANK binding kinase 1)
- IRF3 (interferon regulatory factor 3)
- IRF7 (interferon regulatory factor 7)
- CGAS (cyclic GMP-AMP synthase)
- TLR9 (toll like receptor 9)
- MYD88 (MYD88 innate immune signal transduction adaptor)
- STAT1 (signal transducer and activator of transcription 1)
